# RNase P complexes

Organism: Homo sapiens
Source: HGNC gene groups

Mitochondrial RNase P complex (3):
PRORP, HSD17B10, TRMT10C

Nuclear RNase P complex subunits (11):
RPP40, RPP14, RPPH1, POP5, POP4, RPP38, RPP25, POP7, POP1, RPP21, RPP30

Identifier: HGNC group 3376
Child terms with annotated genes: Mitochondrial RNase P complex (3); Nuclear RNase P complex subunits (11)
